GRM2 (Homo sapiens): relations recorded in curated interaction databases

GRM2 interacts with ACBD5 (IntAct/BioGRID) [PMID 32296183]; ACE2 (IntAct) [PMID 34903715]; AQP6 (IntAct/BioGRID) [PMID 32296183]; BIK (IntAct/BioGRID) [PMID 32296183]; CCDC107 (IntAct/BioGRID) [PMID 32296183]; CIT (BioGRID) [PMID 31586073]; CLDN2 (IntAct/BioGRID) [PMID 32296183]; CLDN9 (IntAct/BioGRID) [PMID 32296183]; CPLX4 (IntAct/BioGRID) [PMID 32296183]; CYB5R3 (IntAct/BioGRID) [PMID 32296183]; DPP4 (IntAct) [PMID 34903715]; GNA15 (HPRD) [PMID 8863838]; GNAI1 (IntAct) [PMID 34194039]; GNAQ (HPRD) [PMID 8863838]; GNB1 (IntAct) [PMID 34194039]; GNG2 (IntAct) [PMID 34194039]; GRIP1 (BioGRID) [PMID 11891216]; HTR2A (IntAct/DIP) [PMID 18297054]; LMNA (BioGRID) [PMID 24623722]; MFSD14B (IntAct/BioGRID) [PMID 32296183]; MGST3 (IntAct/BioGRID) [PMID 32296183]; MMGT1 (IntAct/BioGRID) [PMID 32296183]; NAALADL2 (IntAct/BioGRID) [PMID 25416956]; NHERF1 (BioGRID) [PMID 28392297]; NHERF2 (BioGRID) [PMID 28392297].
GRM2 interacts with PDZK1IP1 (IntAct/BioGRID) [PMID 32296183]; RGS12 (HPRD) [PMID 9651375]; SAR1A (IntAct/BioGRID) [PMID 32296183]; SDCBP (BioGRID) [PMID 11891216]; SLC30A8 (IntAct/BioGRID) [PMID 32296183]; SLC38A1 (IntAct/BioGRID) [PMID 32296183]; STOM (IntAct/BioGRID) [PMID 32296183]; TAMALIN (HPRD) [PMID 11850456]; TMEM130 (IntAct/BioGRID) [PMID 32296183]; TMEM237 (IntAct/BioGRID) [PMID 32296183]; TMEM248 (IntAct/BioGRID) [PMID 32296183]; TSPAN18 (BioGRID) [PMID 32296183]; UBQLN1 (IntAct/BioGRID) [PMID 25416956]; VIRMA (BioGRID) [PMID 29507755].
GRM2 is in a complex with GRM4 (CORUM) [PMID 24381270]; GRM7 (CORUM) [PMID 20826542]; GRM8 (CORUM) [PMID 20826542].